Organism: Xenopus tropicalis
Source: Gene Ontology annotations
Aspect: biological process
Evidence codes: IBA biological aspect of ancestor; IEA electronic annotation

Genes annotated directly (2):
- xylb (xylulokinase homolog (H. influenzae)): acts upstream of or within, IEA | involved in, IBA
- dcxr (dicarbonyl/L-xylulose reductase): involved in, IBA

GO term: xylulose metabolic process
The chemical reactions and pathways involving xylulose, the ketopentose threo-2-pentulose.
Identifier: GO:0005997
Synonyms: xylulose metabolism
Parent terms: is a pentose metabolic process
